Phenotype: excess maternal pronucleus early emb
Species: Caenorhabditis elegans
Database: WormBase phenotype annotations
Description: One-cell embryos have two or more maternal pronuclei.
Identifier: WBPhenotype:0001165
Parent terms: is a excess pronucleus early emb

Genes whose perturbation gives this phenotype (44):
- aspm-1 (Calponin-homology (CH) domain-containing protein): (RNAi) WBPaper00005599; (RNAi) WBPaper00004811
- cdc-25.1 (M-phase inducer phosphatase cdc-25.1): (RNAi) WBPaper00003402
- cin-4 (DNA topoisomerase-like protein cin-4): (RNAi) WBPaper00005599
- cpsf-4 (Cleavage and polyadenylation specificity factor subunit 4): (RNAi) WBPaper00005599
- csg-1: (allele) WBPaper00003469
- csg-2: (allele) WBPaper00003469
- csg-4: (allele) WBPaper00003469
- csg-6: (allele) WBPaper00003469
- csg-7: (allele) WBPaper00003469
- csg-8: (allele) WBPaper00003469
- cul-2 (Cullin-2): (allele) WBPaper00003469
- cyb-1 (G2/mitotic-specific cyclin-B1): (RNAi) WBPaper00005599
- cyb-2.1 (G2/mitotic-specific cyclin-B): (RNAi) WBPaper00005599
- cyb-2.2 (Cyclin N-terminal domain-containing protein): (RNAi) WBPaper00005599
- cye-1 (G1/S-specific cyclin-E): (RNAi) WBPaper00005599
- dad-1 (Dolichyl-diphosphooligosaccharide--protein glycosyltransferase subunit dad-1): (RNAi) WBPaper00004811
- dmo-6: (allele) WBPaper00003469
- dyrb-1 (Dynein light chain roadblock): (allele) WBPaper00030897
- F33D11.10 (RNA helicase): (RNAi) WBPaper00005599
- fars-1 (phenylalanine--tRNA ligase): (RNAi) WBPaper00004811
- ify-1 (Securin-like protein): (RNAi) WBPaper00005599
- K06A5.2 (DUF389 domain membrane protein): (RNAi) WBPaper00003402
- klp-15 (Kinesin motor domain-containing protein): (RNAi) WBPaper00004811
- klp-16 (Kinesin motor domain-containing protein): (RNAi) WBPaper00004811
- knl-3 (Kinetochore NuLl): (RNAi) WBPaper00005599
- lin-5 (Spindle apparatus protein lin-5): (RNAi) WBPaper00005599; (RNAi) WBPaper00005878
- mei-1 (Meiotic spindle formation protein mei-1): (RNAi) WBPaper00005599; (RNAi) WBPaper00004811
- mei-2 (Meiotic spindle formation protein 2): (RNAi) WBPaper00004811
- mesp-1 (MEiotic SPindle): (RNAi) WBPaper00005599
- mtr-4 (mRNA transport homolog 4): (RNAi) WBPaper00005599
- ndc-80 (Kinetochore protein ndc-80): (RNAi) WBPaper00005599
- nud-1 (Nuclear migration protein nudC): (RNAi) WBPaper00005599
- nxt-1 (NTF2-related export protein): (RNAi) WBPaper00004811
- ostd-1 (Dolichyl-diphosphooligosaccharide--protein glycosyltransferase subunit 2): (RNAi) WBPaper00004811
- puf-3 (PUM-HD domain-containing protein): (RNAi) WBPaper00005599
- rnr-1 (Ribonucleoside-diphosphate reductase large subunit): (RNAi) WBPaper00005599
- rpa-1 (putative replication factor A 73 kDa subunit): (RNAi) WBPaper00005599
- sart-3 (Spliceosome associated factor 3, U4/U6 recycling protein): (RNAi) WBPaper00005599
- sds-22 (Protein phosphatase 1 regulatory subunit SDS22 homolog): (RNAi) WBPaper00005599
- syf-1 (Pre-mRNA-splicing factor SYF1): (RNAi) WBPaper00005599
- T10B5.3 (Small-subunit processome Utp12 domain-containing protein;Utp12 domain-containing protein): (RNAi) WBPaper00005599
- top-2 (DNA topoisomerase 2 top-2): (RNAi) WBPaper00005599
- ZK688.9 (TIP41-like protein): (allele) WBPaper00003469
- zyg-11 (Early embryogenesis protein zyg-11): (RNAi) WBPaper00005599
